Organism: Homo sapiens
Source: MSigDB 2026.2.Hs, Human Phenotype Ontology

Members (7):
CFHR1, HMCN1, APOE, CFHR3, IMPDH1, HGSNAT, NMNAT1

Gene list: HP_MACULAR_GEOGRAPHIC_ATROPHY
Macular geographic atrophy. Chronic progressive degeneration of the macula that can be seen as part of late-stage age-related macular degeneration (AMD). [https://orcid.org/0000-0003-0986-4123, PMID:24158023]
Exact source: HP:0031609
